Compound: TP003
Species: Homo sapiens
Database: DGIdb

Targets (4):
- GABRA1 (gamma-aminobutyric acid type A receptor subunit alpha1): modulator; GuideToPharmacology
- GABRA2 (gamma-aminobutyric acid type A receptor subunit alpha2): modulator; GuideToPharmacology
- GABRA3 (gamma-aminobutyric acid type A receptor subunit alpha3): modulator; GuideToPharmacology
- GABRA5 (gamma-aminobutyric acid type A receptor subunit alpha5): modulator; GuideToPharmacology
